Organism: Homo sapiens
Source: Enrichr library InterPro Domains 2019
Set type: genes whose proteins contain a domain or belong to a family
Resource: https://www.ebi.ac.uk/interpro/

Genes (9):
- APEH (acylaminoacyl-peptide hydrolase)
- DPP10 (dipeptidyl peptidase like 10)
- DPP4 (dipeptidyl peptidase 4)
- DPP6 (dipeptidyl peptidase like 6)
- DPP8 (dipeptidyl peptidase 8)
- DPP9 (dipeptidyl peptidase 9)
- FAP (fibroblast activation protein alpha)
- PREP (prolyl endopeptidase)
- PREPL (prolyl endopeptidase like)

Set: Peptidase S9, prolyl oligopeptidase, catalytic domain
